Relations of Homo sapiens ZNF732 in curated interaction databases, through Pathway Commons

ZNF732 interacts with MCEE (BioGRID) [PMID 33961781]; PURG (BioGRID) [PMID 33961781]; TRIM28 (IntAct/BioGRID) [PMID 28514442, 33961781].